Organism: Homo sapiens
Source: Harmonizome dataset GeneRIF Biological Term Annotations
Set type: biological term
Association: gene-biological term associations from literature-supported statements describing functions of genes
Measurement: association by literature curation

Genes (188):
ABCA1, ACE, ACTA2, ADAM10, ADAM15, ADAMTS13, ADAMTS4, ADIPOQ, ADRA2B, ADRB1, AGER, AGRN, AGT, AGTR1, AKT1, ALB, ANK2, APAF1, APLN, APOA1, APP, ATP2A2, CACNA1C, CACNB2, CAMK2D,
CCL2, CCN2, CCR2, CD34, CD40, CD40LG, CDH2, CETP, CHGA, CHI3L1, COL1A1, COL3A1, CP, CREM, CRP, CRYAB, CTSK, CXCL12, CXCL8, CXCR4, CYP11B2, CYP2C19, CYP2C9, CYP4F2, DPP6,
EDN1, EDN2, EMD, EPHX2, ESR1, F10, F13A1, F2, F3, F5, F7, FBLN1, FGF2, FGF3, FKBP1B, GAP43, GATA4, GATA5, GATA6, GDF15, GGCX, GJA1, GJA5, GLP1R, GP6,
HBA1, HCN4, HDAC6, HMOX1, HSPA8, HSPD1, HTT, IAPP, ICAM1, IGF1, IGFBP3, IL2, IL6, IL6R, INS, ITGA2, KCNA5, KCND3, KCNE1, KCNE2, KCNE3, KCNE4, KCNE5, KCNH2, KCNIP2,
KCNJ2, KCNJ5, KCNJ8, KCNK3, KCNN1, KCNN2, KCNN3, KCNQ1, LMNA, LOX, MIR106B, MIR21, MIR26A1, MIR29B1, MIR328, MMP1, MMP2, MMP3, MMP9, MTHFR, MTR, MYH7, NEWENTRY, NFKB1, NKX2-5,
NOS2, NOS3, NPPA, NPPB, NPR1, NPR2, NPR3, NR3C2, NRG1, NUP155, PARK7, PCNA, PEPD, PIK3CA, PITX2, PLA2G7, PPARG, PRKAG2, PTK2, RAC1, RANGRF, REN, RETN, RLN1, RPS6KB1,
RYR2, SAA1, SAA2, SCN10A, SCN1B, SCN3B, SCN4B, SCN5A, SELE, SELP, SIRT1, SLC2A3, SLC30A1, SLC8A1, SNCA, SOD1, STAT3, TAC1, TBX5, TGFB1, TH, TIMP1, TIMP2, TNF, TNFRSF11A,
TNFRSF11B, TNFSF10, TNFSF11, TNNI1, TNNI2, TNNI3, TNNT2, TRPM7, TSEN15, VCAM1, VKORC1, VWF, ZFHX3

Set: fibrillation
asynchronous contraction or quivering of individual cardiac muscle fibers (Mammalian Phenotype Ontology, MP_0006109)
